# negative regulation of glial cell apoptotic process

Organism: Drosophila melanogaster
Source: Gene Ontology annotations
Aspect: biological process
Evidence codes: IMP mutant phenotype

Any process that stops, prevents, or reduces the frequency, rate, or extent of glial cell apoptotic process.

Genes annotated directly (1):
- tefu (telomere fusion): acts upstream of, IMP PMID:22355133

Identifier: GO:0034351
Synonyms: down regulation of glial cell apoptosis; down-regulation of glial cell apoptosis; downregulation of glial cell apoptosis
Parent terms: is a regulation of glial cell apoptotic process; is a negative regulation of apoptotic process
Regulates: negatively regulates glial cell apoptotic process
